Organism: Caenorhabditis elegans
Source: Alliance of Genome Resources disease annotations
Evidence codes: IEA electronic annotation

Associated genes (2):
- ref-2 (Zinc finger transcription factor ref-2): implicated via orthology, IEA based on zic3 (Dre)
- daf-4 (Cell surface receptor daf-4;Serine/threonine-protein kinase receptor;receptor protein serine/threonine kinase): implicated via orthology, IEA based on Acvr2b (Mmu)

Disease: right atrial isomerism
A visceral heterotaxy that is characterized by complete atrioventricular septal defect with a common atrium and univentricular AV connection, total anomalous pulmonary drainage, and transposition or malposition of the great arteries and that has material basis in homozygous mutation in the GDF1 gene on chromosome 19p12.
Identifier: DOID:0060856
Synonyms: Ivemark syndrome; right atrial isomerisms; right atrial isomerism with asplenia
Parent terms: is a visceral heterotaxy; is a autosomal recessive disease
